autosomal recessive axonal charcot-marie-tooth disease due to copper metabolism defect
Homo sapiens, GenCC gene-disease validity submissions

Identifier: MONDO:0033850

Genes (1):
- SCO2 (synthesis of cytochrome C oxidase 2): supportive (autosomal recessive, Orphanet) PMID:29351582
